# vacuole fusion

Organism: Homo sapiens
Source: Harmonizome dataset GO Biological Process Annotations 2015
Set type: biological process

Merging of two or more vacuoles, or of vacuoles and vesicles within a cell to form a single larger vacuole. (Gene Ontology, GO_0097576)

Genes (9):
- CLN3 (CLN3 lysosomal/endosomal transmembrane protein, battenin)
- SNAP29 (synaptosome associated protein 29)
- STX17 (syntaxin 17)
- TECPR1 (tectonin beta-propeller repeat containing 1)
- VAMP7 (vesicle associated membrane protein 7)
- VAMP8 (vesicle associated membrane protein 8)
- VPS41 (VPS41 subunit of HOPS complex)
- VTI1B (vesicle transport through interaction with t-SNAREs 1B)
- WIPI2 (WD repeat domain, phosphoinositide interacting 2)

Link: http://amigo.geneontology.org/amigo/term/GO:0097576
